autosomal dominant intellectual developmental disorder 63 with macrocephaly
Rattus norvegicus, Rat Genome Database disease ontology annotations

An autosomal dominant intellectual developmental disorder that has material basis in heterozygous mutation in the TRIO gene on chromosome 5p15.

Identifier: DOID:0061036
Synonyms: autosomal dominant mental retardation 63 with macrocephaly; MRD63
Parent terms: is a autosomal dominant intellectual developmental disorder; is a Macrocephaly
Evidence codes: ISO sequence orthology

Genes annotated directly (1):
- Trio (trio Rho guanine nucleotide exchange factor): ISO from OMIM; ISO from ClinVar PMID:25741868
